Organism: Homo sapiens
Source: Harmonizome dataset GWAS Catalog SNP-Phenotype Associations
Set type: phenotype
Association: gene-phenotype associations by manual GWAS curation
Measurement: genetic association by data aggregation from genome-wide association and other genetic association studies

Genes (19):
GRAMD1B, IRF4, ACOXL, BAK1, FAS, BCL2, LEF1, IRF8, MYNN, CASP8, CAMK2D, PRKD2, POT1, TSBP1, HLA-DQA1, FARP2, CLPTM1L, RFX7, NDUFAF7

Gene set: Chronic lymphocytic leukemia
A lymphoblastic leukemia characterized by over production of B-cells and their accumulation in bone marrow and blood. (Human Disease Ontology, DOID_1040)
Link: https://www.ebi.ac.uk/gwas/search?query=Chronic lymphocytic leukemia
